mesonephric duct formation
Rattus norvegicus, Gene Ontology annotations

The developmental process pertaining to the initial formation of a mesonephric duct. A mesonephric duct is a tube that drains the mesonephros.

Identifier: GO:0072181
Synonyms: Wolffian duct formation
Parent terms: is a mesonephric tubule formation; is a nephric duct formation; is a mesonephric duct morphogenesis
Aspect: biological process
Evidence codes: ISO sequence orthology

Genes annotated directly (5):
- Hnf1b (HNF1 homeobox B): acts upstream of or within, ISO
- Mir216a (microRNA 216a): involved in, ISO
- Mir216b (microRNA 216b): involved in, ISO
- Mir217 (microRNA 217): involved in, ISO
- Wnt9b (Wnt family member 9B): acts upstream of or within, ISO
